Organism: Homo sapiens
Source: ChEA3 tissue library, prostate
Content: genes co-expressed with the factor in samples of this tissue

Co-expressed genes (300):
CTD-2533K21.3, LY6L, USP9YP31, USP9YP33, ADAM6, AC136616.1, MAGEA11, CTD-2533K21.2, RP11-846F4.14, IGHVIV-44-1, TSPY9, RP11-1360M22.2, SLC6A10P, RP11-294C11.3, AC171558.1, OR4N4, CDY18P, CH17-60O17.6, USP9YP36, RP11-570J4.1, SPEM1, AC103563.2, NOTCH2P1, GOLGA6L16P, RP11-1109M24.12,
CBLN2, RP11-810K23.6, HLA-DRB9, RP11-197B12.1, AC103563.3, IGHVIII-38-1, GOLGA6L11P, AP001425.14, IGHV7-40, IGHV3-35, RP11-294C11.11, CA10, RP11-570J4.2, FSTL5, RP11-104C4.6, IGHVII-46-1, PCDH7, GRIA4, IGHVII-30-1, MEX3A, RP11-294C11.9, TSPY4, FAM30C, IGHVII-44-2, TSPY10,
CYP4F32P, IGHD3OR15-3A, IGHD3OR15-3B, ADGRL2, DSCR4, AB019438.66, RP11-218E15.1, FRG2JP, SOWAHD, CDH18, AC008268.2, IGHV3-33-2, RP11-67H24.1, BTNL2, CDY19P, ARMH4, RNASEH1P2, MRPL48P1, IGHD2OR15-2A, IGHD2OR15-2B, IGHV3-47, IGHVII-31-1, OR4N3P, DSCR8, ENTPD8,
AC023274.4, ID4, IGHV3-41, MCRIP2P1, AIRE, DHRS2, OR4N2, RNASEH1P1, PIK3R1, SNX18P14, AC103563.4, C17orf58, IGHVII-1-1, RP11-548K12.4, SHISA8, ZNF734P, SPEM2, PRSS30P, ACTR6, PCDHB7, SLC25A15P4, MKRN4P, TSPY7P, DAZ3, RP11-344E13.1,
PCDHB8, DAZ4, AC104131.1, NF1P6, RP11-1166P10.7, PCDH19, AC018696.1, LINGO2, NCOR1P3, ERBB3, OR4Q1P, FRG2DP, HGFAC, KCNK13, RP11-548K12.8, PRKX, NEURL1, MDK, FAM171A2, FREM3, PGRMC1, RP11-2G17.1, TLE4, NCOR1P2, HOMER2P1,
DOK6, CDH12, IGHV3-42, IGHVII-33-1, ENTPD2, OR11K1P, VSTM2A, PABPC5, CH17-212P11.5, IL17RD, CA15P1, EN1, P4HB, IL13RA1, ADAM30, DOC2GP, ZNF725P, MCIDAS, RP11-627D16.2, CTXN1, OR4M2, B3GNT6, EXTL3, IGSF9, IGHVII-40-1,
TSPY15P, GLYATL3, GNAS, FOXA1, VN1R71P, PCDH15, PCDHB15, RP11-598D12.4, ATP11C, LRRN1, RP11-165D20.1, AC062016.3, TSPY8, RP11-260A9.1, IGHV3-30-2, GNAI1, CH17-140K24.5, GTF2IP6, CA8, FAM197Y4, PCDHB2, DHX40P1, ZNF804B, IGHVIII-20-2, DESI2,
ELK2BP, GTF2IP8, SEMA5A, PRAME, PVALEF, BSNDP4, BSNDP1, LPIN2, PCDHB5, VWA2, RP11-566K19.11, SLC9A3P2, PNMA5, DDAH2, NLGN2, CYCSP41, ERBB4, IGHV3-37, FBXL16, RP11-294C11.1, ZSCAN31, PAX7, IGHV3-29, H1-0, STT3B,
FAM217B, RP11-294C11.8, AC000095.9, GUCY1B1, CTC-360J11.4, AL022345.10, NPIPB7, RFPL4A, CCDC144NL, ROBO2, TCFL5, MAGEA9B, ADAM15, DIPK2A, CH17-60O17.1, TNK1, NOTCH3, FAM30B, STK26, RP11-104C4.2, MEX3D, CDH24, CRACD, LSM14B, AC103563.5,
CA15P2, B4GALNT4, ZBTB7B, SRMS, H1-10, LEF1, TPTE, TLE1, PTGER4, RP5-874C20.6, ADM5, GXYLT1P6, SEMA3D, AMH, RP1-182O16.2, UBTF, AHRR, PRSS8, USP22, CTTNBP2, RP11-90P16.2, RP1-4G17.5, IGHV2OR16-5, MYPOP, IGSF21,
GMCL1, TMED10, IGHVIII-44, FZD2, CADM4, NF1P7, RFX1, RP11-803B1.2, AC007326.9, SOHLH2, RTN4RL1, CBX2, PKDREJ, TMEM123, PCDHB13, SOX12, DVL2, AL049829.1, HNRNPUL2, ZNRF2P1, ADAM5, PACSIN3, GPATCH2, LL0XNC01-240C2.1, INPPL1,
ZNF726, MESP1, SMARCC1, HSFX1, DCAF12L2, EFNA4, IGHV1OR15-6, LOC102724560, KLHL13, RP11-302B13.1, CALML5, TXNDC5, IGHV1-45, SSR2, RP11-729L2.2, UMODL1, FAM197Y6, CAPN5, IGHV3-32, BCR, RPL6P27, CASP6, CTC-830E23.1, SPEF1, XXBAC-BPGBPG24O18.1

Transcription factor: ASCL1 (achaete-scute family bHLH transcription factor 1)
